TREM2 KO Mouse - b.4mhip - Top50 Down-Regulated Genes in WT
Homo sapiens, Enrichr library Enrichr Users Contributed Lists 2020

Set type: gene lists contributed by users
Resource: https://maayanlab.cloud/Enrichr

Genes (41):
- FAM168B (family with sequence similarity 168 member B)
- LRRC36 (leucine rich repeat containing 36)
- APEX2 (apurinic/apyrimidinic endodeoxyribonuclease 2)
- GREM1 (gremlin 1, DAN family BMP antagonist)
- TBC1D25 (TBC1 domain family member 25)
- OPCML (opioid binding protein/cell adhesion molecule like)
- PLK2 (polo like kinase 2)
- CCDC102A (coiled-coil domain containing 102A)
- ANKRD29 (ankyrin repeat domain 29)
- RAP2C (RAP2C, member of RAS oncogene family)
- ARNT2 (aryl hydrocarbon receptor nuclear translocator 2)
- TGDS (TDP-glucose 4,6-dehydratase)
- ZKSCAN4 (zinc finger with KRAB and SCAN domains 4)
- KSR2 (kinase suppressor of ras 2)
- JPH3 (junctophilin 3)
- DLG4 (discs large MAGUK scaffold protein 4)
- CISD2 (CDGSH iron sulfur domain 2)
- SAXO2 (stabilizer of axonemal microtubules 2)
- SLCO3A1 (solute carrier organic anion transporter family member 3A1)
- COL6A2 (collagen type VI alpha 2 chain)
- RBM33 (RNA binding motif protein 33)
- WNK4 (WNK lysine deficient protein kinase 4)
- ZMYND12 (zinc finger MYND-type containing 12)
- CLEC16A (C-type lectin domain containing 16A)
- PAQR9 (progestin and adipoQ receptor family member 9)
- TIPRL (TOR signaling pathway regulator)
- ZC3HAV1 (zinc finger CCCH-type containing, antiviral 1)
- ZKSCAN3 (zinc finger with KRAB and SCAN domains 3)
- SOX12 (SRY-box transcription factor 12)
- EPHA8 (EPH receptor A8)
- SLC6A8 (solute carrier family 6 member 8)
- CSTF1 (cleavage stimulation factor subunit 1)
- KCNA5 (potassium voltage-gated channel subfamily A member 5)
- CDC42 (cell division cycle 42)
- TLE1 (TLE family member 1, transcriptional corepressor)
- ADAMTS5 (ADAM metallopeptidase with thrombospondin type 1 motif 5)
- TNIP2 (TNFAIP3 interacting protein 2)
- RSU1 (Ras suppressor protein 1)
- STX19 (syntaxin 19)
- CNN2 (calponin 2)
- LMTK3 (lemur tail kinase 3)
